# Familial aortic dissection

Organism: Homo sapiens
Source: Enrichr library Rare Diseases AutoRIF Gene Lists
Set type: genes associated with a disease
Resource: https://amp.pharm.mssm.edu/geneshot/

Genes (31):
- CRP (C-reactive protein)
- ADAMTS1 (ADAM metallopeptidase with thrombospondin type 1 motif 1)
- TERT (telomerase reverse transcriptase)
- NOS2 (nitric oxide synthase 2)
- ATF4 (activating transcription factor 4)
- COQ8B (coenzyme Q8B)
- LIMK1 (LIM domain kinase 1)
- ACE2 (angiotensin converting enzyme 2)
- MFAP5 (microfibril associated protein 5)
- TGFBR1 (transforming growth factor beta receptor 1)
- ELN (elastin)
- HP (haptoglobin)
- ACE (angiotensin I converting enzyme)
- FBN1 (fibrillin 1)
- LUM (lumican)
- DDIT3 (DNA damage inducible transcript 3)
- COL15A1 (collagen type XV alpha 1 chain)
- COL5A1 (collagen type V alpha 1 chain)
- MOK (MOK protein kinase)
- MT4 (metallothionein 4)
- COIL (coilin)
- MMP17 (matrix metallopeptidase 17)
- FMOD (fibromodulin)
- SMAD3 (SMAD family member 3)
- COL5A2 (collagen type V alpha 2 chain)
- MYH11 (myosin heavy chain 11)
- SPP1 (secreted phosphoprotein 1)
- TSC1 (TSC complex subunit 1)
- TGFBR2 (transforming growth factor beta receptor 2)
- ACTA2 (actin alpha 2, smooth muscle)
- MYLK (myosin light chain kinase)
